Organism: Mus musculus
Source: Enrichr library Allen Brain Atlas
Set type: genes expressed above or below the brain average in a brain structure
Resource: http://www.brain-map.org/

Up-regulated or higher (301):
A1bg, Abca7, Abcc2, Abhd8, Abraxas2, Acrbp, Adamdec1, Adamts10, Adamts2, Agr3, Akap8, Aldh16a1, Allc, Alms1, Ambn, Ank1, Ankrd28, Ankrd35, Anln, Antkmt, Anxa4, Anxa5, Ap3s2, Apba1, Atmin,
Atp6v0a1, Atp8a2, Atp8b1, B3gat3, Bbs5, Bpifb1, Brca2, C10ORF88, C14ORF37, C1ORF233, C2ORF72, C9orf72, Ca13, Cacng1, Capn1, Carmil2, Ca3, Cast, Ccdc8, Ccdc89, Cd72, Cdan1, Cdc42bpg, Cdh23, Cdh7,
Cdr2l, Chaf1a, Chaf1b, Chrm2, Cish, Clca2, Clec4d, Clrn3, Cntnap4, Col27a1, Coq7, Corin, Cotl1, Crebzf, Crtac1, Cstb, Cthrc1, Cyp2s1, Ddt, Dennd2c, Deptor, Dgkq, Dguok, Dip2c, Dnajc1,
Dnlz, Eef1d, Eif2b3, Elf4, Elmo1, Emd, Emilin3, Ermp1, Esrrb, Esrrg, Esyt1, Fam124b, Fam163a, Fam78b, Fan1, Fbxo17, Fez2, Fgd5, Fgf15, Fgfr1, Fhip2a, Fstl1, Galntl5, Gask1a, Gfral,
Ggct, Glcci1, Glrb, Glrx5, Gls, Gmps, Gpha2, Gpr137, Gpr37, Grm8, Gtf3a, Gtpbp8, Hecw1, Hgd, Hif3a, Hlx, Hmga1, Hrh1, Hsd17b7, Il1rapl2, Insl6, Ints3, Iqcj, Irx2, Itgb5,
Kat5, Kbtbd3, Kif5b, Klhl34, Krt16, Krt84, Lama1, Lctl, Ldlrap1, LOC101928991, Lpcat1, Lrrc27, Lrrc34, Lrrc49, Lrsam1, M6pr, Mark4, Mcm3, Mgat5, Mindy1, Mkks, Mkrn2, Mns1, Mrap2, Mrpl10,
Mrpl35, Msto1, Mthfsd, Myom3, Nacc2, Nanog, Ndst4, Ndufa6, Nefh, Neu2, Nit2, Nme5, Nol7, Nr1h4, Nrip2, Nsfl1c, Nsun4, Nup210, Oasl2, Odf4, Optn, Orc3, Osbpl5, Pacsin2, Palb2,
Panx2, Paqr4, Paqr8, Pars2, Patz1, Pcbp3, Pcdhb16, Pcmtd1, Pde6c, Pdgfrl, Pdzd7, Pepd, Pfdn4, Pgghg, Pglyrp2, Pgm3, Phf20, Phospho2, PIH1D3, Pknox1, Plb1, Plekhf2, Plekhg3, Plxnb3, Pnma5,
Pnpo, Poc1b, Pou2af3, Ppcs, Ppil3, Ppp1r3d, Ppp1r3f, Prmt3, Ptger2, Pttg1ip, Pym1, Qprt, Rab30, Rbm27, Rchy1, Rgs6, Rnd2, Rnf115, Ropn1l, Rorc, Rragb, Rtn2, Sack1d, Scg3, Sclt1,
Scnn1g, Sec24a, Sema3e, Sfn, Sgo2a, Spp1, Sh2d7, Sipa1l2, Sirt4, Slc12a3, Slc22a23, Slc22a3, Slc25a17, Slc25a5, Slc27a4, Slc36a4, Slc4a3, Slc5a1, Slco2a1, Slco3a1, Smtnl2, Snap91, Snrpd2, Snx6, Spr,
Sptlc3, St3gal3, St3gal4, St6galnac4, Stat6, Stk3, TAS2R7, Tbx21, Tbxas1, Tcf12, Tff3, Tfpi, Thumpd2, Tle2, Tll1, Tmcc2, Tmco1, Tmed4, Tmem127, Tonsl, Tph2, Tpo, Traf5, Traf7, Trim36,
Trip11, Trmt112, Tsfm, Tshz2, Tssk4, Tubgcp3, Tubgcp6, Uap1, Upf2, Usp39, Usp50, Usp8, Utrn, Vasp, Vps37a, Vps52, Vsnl1, Whamm, Wwp2, Yif1a, Zcchc17, Zfp217, Zfp521, ZNF384, ZNF665,
Zscan29

Down-regulated or lower (300):
Abca8b Abca9 Abcb7 Acr Acss1 Adam12 Ager Ajap1 Akap7 Amhr2 Amotl2 Ang Ankrd45 Ano7 Apoa1 Arl5b Asrgl1 Astn2 Atf7ip2 B9d1 Bag4 Bcar3 Bmp2k Bmper Bsnd
C1ORF111 C2ORF49 Cabp5 Cacna1g Cacng3 Calb1 Camk1 Capg Cbfb Ccdc122 Ccdc57 Ccdc73 Cd177 Cdc40 Cdh4 Cdk5 Cdk5r1 Cel Celf3 Cenpk Cep57 Cep57l1 Cgref1 Chmp6 Cldn19
Clec4a2 Cnksr1 Cntn5 Col4a1 Cox18 Cpne2 Creb3l4 Crygb Csn3 Cspg4 Cxcr3 Dbf4 Dhrs7b Dnaaf19 Dnmt3l Doc2b Dpyd Drc5 Dscc1 Ednrb Eef2kmt Efna2 Epc2 Erlin2 Ets2
Etv4 Eya1 Fads2 Fam98a Fbxo6 Foxc1 Foxg1 Frmd6 Galnt13 Gas7 Gdpd2 Gins2 Gkn1 Gkn2 Gnai2 Gnb4 Gpr135 Gpr33 Gria1 Grxcr1 Gsto2 Herc6 Hey2 Hk2 Hk3
Hnrnpa2b1 Hoxd3 Hpd Hrh3 Icam5 Id4 Ier5l Igfals Igsf9 Ikzf4 Il18r1 Il36g Il4ra Il7r Inpp5d Itgbl1 Jam2 Kcna4 Kcnip2 Kcnk4 Kcnk5 Kctd13 Kirrel3 Klhl6 Klk4
Lamc2 Lepr Lhx2 Lin54 LOC101928761 Lrguk Lrrc23 Lta Ltbr Lyg2 Lypd6 Map3k14 Map3k15 Mcoln2 Mcub Mertk Met Mfap5 Mid1 Mis18bp1 Mmp10 Mmp28 Mov10 Msn Mst1r
Mtnr1b Mybpc3 N4bp2 Nat14 Ncf2 Necab1 Nek11 Nnat Nnmt Noc4l Npm3 Npy1r Nr2f2 Oas3 Or5ar1 Or6s1 Orai3 Pcca Pcdh20 Pcdh8 Pcdha12 Pcdha7 Pcdhga5 Pcdhga9 Pcgf5
Pck1 Pck2 Pcsk1 Pde8b Pdilt Pex7 Pfkfb4 Pgm5 Pik3r6 Pkp1 Plekhh2 Plpp5 Plxnc1 Pnck Pnma3 Pole Polr1f Prdm6 Prelid2 Prkaa2 Prkcg Pkd2 Prss46 Ptchd3 Pter
Ptprk Ptpro Pth Pwwp3b Ramp3 Rbm22 Rbpms Rccd1 Rfx4 Cck Ripor2 Rorb Rs1 Rtn4rl2 Runx2 Rybp S100a13 Samd14 Satl1 Saxo2 Saxo6 Scgb1a1 Scube1 Scube2 Senp1
Septin12 Septin8 Serp2 Serpinb9 Serpinc1 Sh2d6 Sh3tc2 Shroom4 Sirpa Six6 Ska1 Gda Slc26a9 Slc28a1 Slc2a9 Slc44a5 Slc4a5 Slco2b1 Smo Sorcs2 Sox14 Spata25 Spats2l Spz1 Sra1
St8sia6 Stac Sult1b1 Syt10 Tac1 Tas2r131 Tbccd1 Tbpl2 Tdrd6 Tekt3 Terf2 Thbs2 Thoc1 Ticam1 Tinagl1 Tmem212 Tmem213 Tmem47 Tmem8b Tmod4 Tnfrsf18 Tnfrsf1a Tnik Tom1l1 Tomm40
Tram1 Trappc6a Trim40 Trim45 Tsnaxip1 Ttc16 Ttc28 Ttc36 Ttpal Unc45b Vegfc Vwa5b1 Wdr27 Wnk4 Xkr4 Zdhhc2 Zfp335 Zfp608 Zgpat Zmat1 Zmynd10 ZNF613 ZNF7 Zp2 Zpbp

Gene set: intermediate stratum of r3BM
